Disease: salmonellosis
Species: Homo sapiens
Database: Rat Genome Database disease ontology annotations
Description: A primary bacterial infectious disease caused by the bacteria of the genus Salmonella. It has symptoms diarrhea, fever, vomiting, and abdominal cramps 12 to 72 hours after infection. In most cases, the illness lasts four to seven days, and most people recover without treatment.
Identifier: DOID:0060859
Synonyms: salmonella infection; salmonella infections
Parent terms: is a primary bacterial infectious disease; is a Enterobacteriaceae Infections
Child terms with annotated genes: typhoid fever (6); Salmonella Infections, Animal (10)
Evidence codes: IAGP association of genotype and phenotype; ISO sequence orthology

Genes annotated directly (2):
- COQ7 (coenzyme Q7, hydroxylase): susceptibility, ISO PMID:23166727
- IL12B (interleukin 12B): susceptibility, IAGP PMID:9854038

Further genes annotated to more specific terms (16):
LTA, AHR, CFTR, ANK1, IDO1, TNF, TLR5, SLC11A1, AICDA, HLA-DRB1, ADAR, TLR2, IFNG, CXCL8, HLA-DQB1, HAMP
